Immune dysregulation-inflammatory bowel disease- recurrent sinopulmonary infections syndrome
Homo sapiens, Orphanet rare diseases and associated genes

A rare genetic immune disease characterized by recurrent sinopulmonary infections and autoimmune enterocolopathy, manifesting as frequent episodes of intractable diarrhea with abdominal pain and fever, accompanied by eczematous rashes, due to deficits in components of innate and adaptive immunity. Immunologic abnormalities include IgG subclass deficiency, impaired antigen-induced lymphocyte proliferation, reduced cytokine production by CD8+ T lymphocytes, and decreased numbers of natural killer cells.

Identifier: ORPHA:529980
Parent terms: is a Immune dysregulation with inflammatory bowel disease; is a Immune dysregulation disease with immunodeficiency

Associated genes (1):
- NFAT5 (nuclear factor of activated T cells 5): candidate gene tested, (not yet assessed) PMID:25667416
